Duplication of urethra
Homo sapiens, Enrichr library Rare Diseases AutoRIF ARCHS4 Predictions

Set type: genes associated with a disease
Resource: https://amp.pharm.mssm.edu/geneshot/

Genes (200):
TNPO2, BLTP2, HDLBP, PRPF8, NACC1, RAI1, NUMA1, SACK1H, GBF1, RRBP1, INF2, TMEM63B, LGALS3BP, INPPL1, CLTC, NACC2, LMNA, COPG1, PLXNB2, DDB1, PKD1, ARHGAP35, KLC2, BOK, SPTAN1,
CTIF, SLC4A2, ABL1, UBE3C, RANGAP1, USP5, JUP, CHPF, DNAJC5, NDST1, SEC61A1, AKT1S1, RP11-958N24.1, GPR107, TRAF7, ACAP3, JAG2, SPTBN1, CAPN1, CDC42BPG, HUWE1, LRP5, GALNT2, STEAP3, CNOT12,
IRS1, ADAM15, ADCY6, PCNX3, SVEP1, GCN1, CAPNS1, SUPT6H, TEAD1, HDGF, RAD23B, PIP5K1C, SLC12A4, TUBB4B, GNA11, LZTS2, HCN2, ATP2A2, CENPB, EPS8L2, STRN4, MBTPS1, AP3D1, DAB2IP, MOGS,
ATN1, PLCD3, PTPRF, CDC42EP1, ARHGEF17, GANAB, PTMS, NFE2L1, PKD1P1, SNX33, MGAT4B, CLPTM1, CSRP1, CEP170B, FAM168B, EIF4H, BCAR1, ZC3H7B, YAP1, ABCA2, PIEZO1, DYNC1H1, ARHGAP39, ARF3, SMG5,
ACTN4, PRRC2B, SCRIB, MTSS2, CAPN2, SLC39A7, SH3GLB2, INTS1, SLC27A4, CERS2, CTNND1, ZNF664, GPC1, PLXNA1, BCL2L2, NIBAN2, RAB11FIP5, ZDHHC5, KDM5C, MYOF, EPAS1, DAG1, PTPA, NOP9, AP1S1,
CDC42BPB, FLNB, LAMB2, NOMO1, TRIO, SCAF1, PRRC2A, MAP4, EPHA2, GIPC1, EIF3B, GTF3C1, DVL1, PTPRK, ANKRD52, SBF1, AGRN, DVL3, LAMA5, AKT1, HNRNPUL1, UPF1, SH3PXD2A, LMNB2, MYO1B,
TOM1L2, DDR1, KIF1C, ICMT, TBC1D9B, MINK1, ERF, MLEC, WFS1, CMTM4, ADIPOR2, RHBDF1, AP2B1, CTNNA1, U2AF2, CLUH, NELFB, LRRC59, SEC16A, PRPF19, AGAP3, MYO1C, MEGF8, FBXL19, PTPN11,
TAOK2, EPHB4, MLLT1, FAM120A, NHERF2, BMP1, APP, PKM, BCL9L, UBA1, ARHGAP23, CUEDC1, PFKP, CDK16, EIF4G1, PC, POFUT2, NHSL3, NCOR2, PIK3R2, KHSRP, TRIM28, TNFRSF12A, TMEM184B, MPRIP
